HSD11B2 (Homo sapiens): relations recorded in MSigDB transcription factor motif sets

HSD11B2 has its expression controlled by LEF1; MYOD1; MYOG; RELA; SP1 [PMID 35384129]; TCF3; TFAP2A.